Organism: Sus scrofa
Source: Gene Ontology annotations
Aspect: biological process
Evidence codes: IBA biological aspect of ancestor; IEA electronic annotation; ISS sequence or structural similarity

Genes annotated directly (2):
- CD40LG (CD40 ligand): involved in, ISS
- TIGIT (T cell immunoreceptor with Ig and ITIM domains): involved in, IBA; IEA

Genes annotated directly: involved in, IEA (18):
CD274, CD28, CLEC7A, F2RL1, HSPD1, IL12B, IL13, IL23A, IL4, IL6, INAVA, IRF4, ISG15, PLCG2, SYK, TLR4, TLR9, TREM2

GO term: positive regulation of interleukin-10 production
Any process that activates or increases the frequency, rate, or extent of interleukin-10 production.
Identifier: GO:0032733
Synonyms: positive regulation of IL-10 production; up regulation of interleukin-10 production; up-regulation of interleukin-10 production; upregulation of interleukin-10 production
Parent terms: is a positive regulation of cytokine production; is a regulation of interleukin-10 production
Regulates: positively regulates interleukin-10 production
